# AUCUUAC

Organism: Homo sapiens
Source: miEAA, miRBase Seed family mature

microRNAs (2):
hsa-miR-200b-5p, hsa-miR-200a-5p
